# Hif1a

Organism: Mus musculus
Source: miEAA, TransmiR Transcription factors precursor

microRNAs (57):
mmu-mir-101c, mmu-mir-12188, mmu-mir-140, mmu-mir-1970c, mmu-mir-208b, mmu-mir-20a, mmu-mir-210, mmu-mir-3057, mmu-mir-3075, mmu-mir-3077, mmu-mir-3083b, mmu-mir-30d, mmu-mir-3109, mmu-mir-322, mmu-mir-324, mmu-mir-326, mmu-mir-339, mmu-mir-342, mmu-mir-343, mmu-mir-423, mmu-mir-489, mmu-mir-5122, mmu-mir-6236, mmu-mir-686, mmu-mir-687,
mmu-mir-6898, mmu-mir-6920, mmu-mir-6921, mmu-mir-6922, mmu-mir-6929, mmu-mir-6948, mmu-mir-6950, mmu-mir-6956, mmu-mir-6977, mmu-mir-7000, mmu-mir-7001, mmu-mir-7012, mmu-mir-702, mmu-mir-7023, mmu-mir-7024, mmu-mir-7039, mmu-mir-7045, mmu-mir-7069, mmu-mir-7082, mmu-mir-7085, mmu-mir-709, mmu-mir-721, mmu-mir-7227, mmu-mir-7240, mmu-mir-762,
mmu-mir-7669, mmu-mir-7670, mmu-mir-7683, mmu-mir-8097, mmu-mir-8105, mmu-mir-8120, mmu-mir-92b
